# GOBP_POSITIVE_REGULATION_OF_CALCIUM_ION_TRANSMEMBRANE_TRANSPORT

Organism: Mus musculus
Source: MSigDB 2026.2.Mm, GO biological process

positive regulation of calcium ion transmembrane transport

Members (71):
Abl1, Adcyap1r1, Adrb1, Adrb2, Agtr1a, Akap5, Akap6, Aplnr, Asph, Bak1, Bax, Bdkrb1, Bmp4, Cacna1c, Cacna1d, Cacnb2, Capn3, Casq1, Cav1, Cd19, Cd4, Cemip, Clec4b1, Cx3cl1, Cxcl10,
Cxcl9, Cxcr3, Drd1, Ednra, F2, F2r, F2rl3, Ffar1, G6pd2, G6pdx, Gimap3, Gimap5, Gjc2, Gper1, Gpr39, Grin1, Grm6, Gsto1, Il13, Lhcgr, Ms4a1, Npsr1, Ntsr1, Oga, P2rx1,
P2rx4, P2rx5, P2rx7, P2ry6, Pdpk1, Plcg1, Plp1, Ppp3ca, Ppp3cb, Ppp3cc, Ppp3r1, Ppp3r2, Ptgdr2, Rapgef3, Snca, Sri, Thy1, Trdn, Trpc1, Trpc3, Xcl1

Exact source: GO:1904427
